Organism: Xenopus laevis
Source: Gene Ontology annotations
Aspect: biological process
Evidence codes: ISS sequence or structural similarity

Genes annotated directly (1):
- wnt5b.S (Wnt family member 5B S homeolog): acts upstream of or within, ISS

Further genes annotated to more specific terms (14):
myocd.S actn1.L nrg1.L adprhl1.S actn1.S klhl40.S klhl40.L adprhl1.L itgb1.L id2.L lmod3.L myocd.L itgb1.S lmod3.S

GO term: muscle cell differentiation
The process in which a relatively unspecialized cell acquires specialized features of a muscle cell.
Identifier: GO:0042692
Parent terms: is a cell differentiation; part of muscle structure development
Child terms with annotated genes: smooth muscle cell differentiation (2); striated muscle cell differentiation (12); muscle cell development (11)
